MP_ABNORMAL_MEMORY_MARKER_GAMMA_DELTA_T_CELL_NUMBER
Mus musculus, MSigDB 2026.2.Mm, Mammalian Phenotype Ontology

anomaly in the number of memory-marker gamma-delta T cells with a CD44+ CD62L- phenotype

Exact source: MP:0013416

Members (8):
Dph6, Duoxa2, Cog6, Prkab1, Rwdd1, Cxcr2, Sik3, Arhgef1
